# signal transduction in response to DNA damage

Organism: Homo sapiens
Source: Gene Ontology annotations
Aspect: biological process
Evidence codes: IDA direct assay; IEA electronic annotation; IMP mutant phenotype; ISS sequence or structural similarity; TAS traceable author statement

A cascade of processes induced by the detection of DNA damage within a cell.

Genes annotated directly (19):
- ABL1 (ABL proto-oncogene 1, non-receptor tyrosine kinase): involved in, IDA PMID:15657060; IDA PMID:18280240; IDA PMID:9037071
- ATM (ATM serine/threonine kinase): involved in, IDA PMID:26774286; IMP PMID:27664052
- BID (BH3 interacting domain death agonist): involved in, TAS PMID:18309324
- CASP9 (caspase 9): involved in, IDA PMID:15657060
- CEP63 (centrosomal protein 63): involved in, ISS
- CHEK1 (checkpoint kinase 1): involved in, IDA PMID:16963448; IEA
- CHEK2 (checkpoint kinase 2): acts upstream of or within, IDA PMID:14744935 | involved in, IMP PMID:11298456
- CRY1 (cryptochrome circadian regulator 1): involved in, ISS; IEA
- FBXO31 (F-box protein 31): involved in, IDA PMID:24936062
- GADD45A (growth arrest and DNA damage inducible alpha): involved in, IMP PMID:20160708
- GRB2 (growth factor receptor bound protein 2): involved in, IMP PMID:20160708
- MAP2K6 (mitogen-activated protein kinase kinase 6): involved in, TAS PMID:10848581
- MAP3K7 (mitogen-activated protein kinase kinase kinase 7): involved in, TAS PMID:24936062
- MAPK12 (mitogen-activated protein kinase 12): involved in, TAS PMID:10848581
- MAPK14 (mitogen-activated protein kinase 14): involved in, IMP PMID:20160708
- MAPK3 (mitogen-activated protein kinase 3): involved in, IDA (has input RPS3) PMID:17560175
- RBX1 (ring-box 1): involved in, IDA PMID:24936062
- RNF8 (ring finger protein 8): involved in, IEA
- WNT1 (Wnt family member 1): involved in, IDA PMID:16501043

Further genes annotated to more specific terms (119):
INTS7 MDM2 CLSPN MUC1 UIMC1 RAD17 E2F1 CDKN1B RPS6KA6 BLM CDK2 ATF2 RAD9A TP53BP1 ATRIP EME2 FBXO6 MRNIP USP28 DGKZ HUS1 MDC1 ERCC6 RBM38 MAP3K20
KAT5 CDK1 RAD1 PAXIP1 TOPBP1 SESN2 CDKN1A PARP9 PRAP1 CRADD USP10 HIPK2 GNB1L MBTPS1 TAOK3 TRIM39 RHNO1 FZR1 PPP2R5C BABAM2 BCL3 SP100 PRKDC FANCD2 TAOK1
EME1 RAD9B CDC7 NBN CDK5RAP3 GTSE1 BRCA1 BRSK1 ATRX PRPF19 ACER2 GML HUS1B DTX3L TIPIN WAC STK38 RINT1 TIMELESS RPL26 TSNAX TIPRL DTL PML BABAM1
EIF2AK4 PLK1 NEK11 PIDD1 RPS27L FOXN3 TFAP4 DONSON TAOK2 H2AX TRIAP1 RPA2 BATF CLOCK MAD2L2 LYN TP53 DOT1L MUS81 PLK2 DBF4 NDRG1 IER3 TICRR CDC5L
BRCC3 CCND1 MRE11 CDC14B FOXM1 PLK3 ABRAXAS1 E2F7 MYO6 MDM4 RFWD3 ATR CASP2 RPA4 BRIP1 NOP53 UFL1 SDE2 HINFP

Identifier: GO:0042770
Synonyms: DNA damage response, signal transduction; response to DNA damage stimulus by intracellular signaling cascade
Parent terms: is a DNA damage response; is a intracellular signal transduction
Child terms with annotated genes: DNA damage checkpoint signaling (92); DNA damage response, signal transduction by p53 class mediator (39); DNA damage response, signal transduction resulting in transcription (1)
